# positive regulation of stress fiber assembly

Organism: Rattus norvegicus
Source: Gene Ontology annotations
Aspect: biological process
Evidence codes: IBA biological aspect of ancestor; IDA direct assay; IEA electronic annotation; IGI genetic interaction; IMP mutant phenotype; ISO sequence orthology; ISS sequence or structural similarity

Any process that activates or increases the frequency, rate or extent of the assembly of a stress fiber, a bundle of microfilaments and other proteins found in fibroblasts.

Genes annotated directly (22):
- Braf (B-Raf proto-oncogene, serine/threonine kinase): acts upstream of or within, ISO
- Cd47 (Cd47 molecule): involved in, IMP (occurs in brain microvascular endothelial cell) PMID:12023387
- Epha1 (Eph receptor A1): involved in, ISS; IEA; ISO
- Kiss1r (KISS1 receptor): involved in, IDA PMID:11457843
- Limk1 (LIM domain kinase 1): acts upstream of or within, ISO | involved in, IBA
- Lpar1 (lysophosphatidic acid receptor 1): involved in, ISS; IEA; ISO
- Mtor (mechanistic target of rapamycin kinase): acts upstream of or within, ISO
- Myoc (myocilin): involved in, ISS; ISO
- Nox4 (NADPH oxidase 4): involved in, IMP PMID:17511984
- Pak1 (p21 (RAC1) activated kinase 1): involved in, ISS; IEA; ISO
- Pdlim4 (PDZ and LIM domain 4): involved in, IDA PMID:14729062; IMP PMID:22659164
- Pfn1 (profilin 1): involved in, IMP PMID:12740026; IBA
- Prkcq (protein kinase C, theta): involved in, IMP PMID:9353339
- Rapgef3 (Rap guanine nucleotide exchange factor 3): involved in, ISS; ISO
- Rhoa (ras homolog family member A): acts upstream of or within, ISO | involved in, ISO
- Sdc4 (syndecan 4): involved in, IMP PMID:10504291
- Smad3 (SMAD family member 3): involved in, IDA PMID:15987742
- Tac1 (tachykinin, precursor 1): involved in, IDA PMID:17435548
- Tacr1 (tachykinin receptor 1): involved in, IMP PMID:17435548
- Tesk1 (testis associated actin remodelling kinase 1): involved in, IDA PMID:18216281; IBA
- Tpm1 (tropomyosin 1): involved in, IGI PMID:15897890
- Tsc1 (TSC complex subunit 1): involved in, IMP PMID:15611338

Genes annotated directly: involved in, ISO (21):
Cdc42, Wnt4, Limch1, Apoa1, Ccn2, Serpinf2, Tgfbr1, S100a10, Ccdc88a, Rhoc, Rgcc, Itgb1bp1, Evl, Nrp1, Bag4, Tgfb3, Nf2, Synpo2l, Rac1, Rock2, Pxn

Genes annotated directly: involved in, IEA; ISO (6):
Abl1, Carmil1, Fermt2, Gpr65, Sh3pxd2b, Sorbs3

Genes annotated directly: involved in, IBA (5):
Fhod3, Mk1, ENSRNOG00000068258, LOC102551431, Pfn3

Genes annotated directly: involved in, IBA; IEA; ISO (6):
Ppm1f Arhgef10l Fhod1 Pfn2 Arhgef10 Ppm1e

Identifier: GO:0051496
Synonyms: up-regulation of stress fiber formation
Parent terms: is a positive regulation of actin filament bundle assembly; is a regulation of stress fiber assembly
Regulates: positively regulates stress fiber assembly
